Organism: Danio rerio
Source: Gene Ontology annotations
Aspect: biological process
Evidence codes: IEA electronic annotation; ISS sequence or structural similarity

Genes annotated directly (2):
- pxylp1 (2-phosphoxylose phosphatase 1): involved in, ISS
- uxs1 (UDP-glucuronate decarboxylase 1): involved in, ISS

Genes annotated directly: involved in, IEA (4):
- b4galt7 (beta-1,4-galactosyltransferase 7)
- hs3st1 (heparan sulfate-glucosamine 3-sulfotransferase 1)
- hs3st1l1 (heparan sulfate (glucosamine) 3-O-sulfotransferase 1-like1)
- tgds (TDP-glucose 4,6-dehydratase)

Further genes annotated to more specific terms (2):
has1, has3

GO term: glycosaminoglycan biosynthetic process
The chemical reactions and pathways resulting in the formation of glycosaminoglycans, any one of a group of linear polysaccharides composed of repeating disaccharide units.
Identifier: GO:0006024
Synonyms: glycosaminoglycan anabolism; glycosaminoglycan biosynthesis; glycosaminoglycan formation; glycosaminoglycan synthesis
Parent terms: is a aminoglycan biosynthetic process; is a glycosaminoglycan metabolic process
Child terms with annotated genes: hyaluronan biosynthetic process (2)
